Organism: Rattus norvegicus
Source: Alliance of Genome Resources disease annotations
Evidence codes: IEA electronic annotation

Associated genes (3):
- RT1-B (RT1 class II, locus B): implicated via orthology, IEA based on HLA-DQB1 (Hsa)
- RT1-Ba (RT1 class II, locus Ba): implicated via orthology, IEA based on HLA-DQA1 (Hsa)
- RT1-Bb (RT1 class II, locus Bb): implicated via orthology, IEA based on HLA-DQB1 (Hsa)

Further genes annotated to more specific terms (5):
- Malt1 (MALT1 paracaspase)
- Bcl10 (BCL10, immune signaling adaptor)
- Cxcr4 (C-X-C motif chemokine receptor 4)
- Birc3 (baculoviral IAP repeat-containing 3)
- Cd79b (CD79b molecule)

Disease: marginal zone lymphoma
A B-cell lymphoma arising from the marginal zone of lymphoid tissues that is characterized by the presence of small to medium sized atypical lymphocytes.
Identifier: DOID:0050748
Synonyms: marginal zone B-cell lymphoma
Parent terms: is a B-cell lymphoma
Child terms with annotated genes: splenic marginal zone lymphoma (1); extranodal marginal zone lymphoma of mucosa-associated lymphoid tissue (5)
